microRNA set: NDUFS8
Species: Homo sapiens
Database: miEAA, miRTarBase mature

microRNAs (1):
- hsa-miR-26b-5p
